# Human parainfluenza virus 4a fusion protein (gene: F)

Organism: Homo sapiens
Source: Enrichr library Virus-Host PPI P-HIPSTer 2020
Set type: human proteins that interact, or are predicted to interact, with a virus or viral protein
Resource: http://phipster.org/

Genes (10):
ARHGEF38 C4BPA LIG4 LIN7B MAFF OCLN OR10H3 PRC1 RCOR1 SPTBN1
